Organism: Homo sapiens
Source: Rat Genome Database disease ontology annotations
Evidence codes: IAGP association of genotype and phenotype

Genes annotated directly (1):
- BAIAP2 (BAR/IMD domain containing adaptor protein 2): IAGP from ClinVar; IAGP from OMIM

Disease: developmental and epileptic encephalopathy 120
A developmental and epileptic encephalopathy that is characterized by severe infantile epilepsy, developmental delay, and intellectual disability and that has material basis in heterozygous mutation in the BAIAP2 gene on chromosome 17q25.
Identifier: DOID:0051089
Synonyms: DEE120
Parent terms: is a autosomal dominant disease; is a developmental and epileptic encephalopathy
